Organism: Pseudomonas syringae pv. tomato DC3000
Source: iModulonDB, dataset modulome
Method: independent component analysis of an RNA expression compendium
Expression variance explained: 0.51%

Member genes:
- tonB-1 (PSPTO_0067): energy transducer TonB [Cell wall/membrane/envelope biogenesis]
- exbD (PSPTO_0068): TonB system transport protein ExbD [Intracellular trafficking, secretion, and vesicular transport]
- exbB (PSPTO_0069): tonB-system energizer ExbB [Intracellular trafficking, secretion, and vesicular transport]
- PSPTO_0786: response regulator transcription factor [Signal transduction mechanisms]
- PSPTO_1203: sigma-70 family RNA polymerase sigma factor [Transcription]
- PSPTO_1204: FecR family protein [Inorganic ion transport and metabolism]
- PSPTO_1208: FecR family protein [Inorganic ion transport and metabolism]
- PSPTO_1209: sigma-70 family RNA polymerase sigma factor [Transcription]
- PSPTO_1210: DUF3649 domain-containing protein [Function unknown]
- PSPTO_1211: PepSY domain-containing protein [Function unknown]
- PSPTO_1212: DUF3325 domain-containing protein [Function unknown]
- pvdS (PSPTO_2133): RNA polymerase factor sigma-70 [Transcription]
- PSPTO_2143: hypothetical protein
- PSPTO_2152: TonB-dependent siderophore receptor [Inorganic ion transport and metabolism]
- PSPTO_2603: ABC transporter ATP-binding protein [Inorganic ion transport and metabolism]
- PSPTO_2604: ABC transporter ATP-binding protein [Inorganic ion transport and metabolism]
- PSPTO_2605: TonB-dependent receptor [Cell wall/membrane/envelope biogenesis]
- PSPTO_3157: DUF4880 domain-containing protein [Function unknown]
- PSPTO_3294: TonB-dependent receptor [Cell wall/membrane/envelope biogenesis]
- PSPTO_3462: TonB-dependent siderophore receptor [Cell wall/membrane/envelope biogenesis]
- PSPTO_3574: TonB-dependent siderophore receptor [Inorganic ion transport and metabolism]
- PSPTO_3596: FTR1 family protein [Inorganic ion transport and metabolism]
- efeO (PSPTO_3597): iron uptake system protein EfeO [Inorganic ion transport and metabolism]
- efeB (PSPTO_3598): deferrochelatase/peroxidase EfeB [Inorganic ion transport and metabolism]
- PSPTO_4159: bacterioferritin-associated ferredoxin [Inorganic ion transport and metabolism]
- bfr (PSPTO_4160): bacterioferritin [Inorganic ion transport and metabolism]
- rpmE-1 (PSPTO_4183): type B 50S ribosomal protein L31 [Translation, ribosomal structure and biogenesis]
- PSPTO_4366: peptidase [Inorganic ion transport and metabolism]
- PSPTO_4611: YncE family protein [Function unknown]

iModulon: Fe/Protein Transport iModulon
Function: Iron starvation response: PvdS,  FoxR (ortholog), other sigma factors associated with iron starvation response, bacterioferritin, bacterioferritin-associated ferredoxin, energy transduction (exbBD), TonB-dependent siderophore receptors 
Category: Metal Uptake
